protein C anticoagulant pathway
Rattus norvegicus, Rat Genome Database Pathway Ontology annotations

Activated protein C, with the aid of protein S, inhibits F8a and F5a - the important cofactors of the intrinsic tenase and thrombinase complexes, respectively, of coagulation cascade.

Identifier: PW:0000480
Parent terms: is a natural anticoagulant pathway
Evidence codes: ISO sequence orthology; ISS sequence or structural similarity; TAS traceable author statement

Genes annotated directly (6):
- Thbd (thrombomodulin): ISO PMID:23809128
- F5 (coagulation factor V): ISO PMID:15257017
- Pros1 (protein S): ISO PMID:23809128; ISS PMID:12970121
- Proc (protein C, inactivator of coagulation factors Va and VIIIa): TAS PMID:14995995; ISO PMID:23809128
- F2 (coagulation factor II, thrombin): ISO PMID:23809128; ISS PMID:12970121
- Procr (protein C receptor): ISO PMID:23809128; ISS PMID:12970121
